Organism: Rattus norvegicus
Source: Gene Ontology annotations
Aspect: biological process
Evidence codes: IBA biological aspect of ancestor; IDA direct assay; IEA electronic annotation; ISO sequence orthology

Genes annotated directly (11):
- Stn1 (STN1 subunit of CST complex): involved in, IEA
- Acd (ACD, shelterin complex subunit and telomerase recruitment factor): involved in, IEA; IBA; ISO
- Pot1 (protection of telomeres 1): involved in, IBA; ISO
- Spdya (speedy/RINGO cell cycle regulator family member A): acts upstream of or within, ISO
- Hnrnpa2b1 (heterogeneous nuclear ribonucleoprotein A2/B1): involved in, IDA PMID:15659580
- Terf2 (telomeric repeat binding factor 2): involved in, IEA; ISO
- Pot1b (protection of telomeres 1B): involved in, IBA
- Dclre1b (DNA cross-link repair 1B): involved in, ISO
- Tinf2 (TERF1 interacting nuclear factor 2): involved in, IEA; ISO
- Terf1 (telomeric repeat binding factor 1): involved in, ISO
- Prkdc (protein kinase, DNA-activated, catalytic subunit): involved in, ISO

Further genes annotated to more specific terms (4):
- Terf2ip (TERF2 interacting protein)
- Mre11 (MRE11 double strand break repair nuclease)
- Nbn (nibrin)
- Rad50 (RAD50 double strand break repair protein)

GO term: telomere capping
A process in which telomeres are protected from degradation and fusion, thereby ensuring chromosome stability by protecting the ends from both degradation and from being recognized as damaged DNA. May be mediated by specific single- or double-stranded telomeric DNA binding proteins.
Identifier: GO:0016233
Synonyms: telomere end protection
Parent terms: is a telomere maintenance
Child terms with annotated genes: protection from non-homologous end joining at telomere (5); telomeric 3' overhang formation (4)
